Organism: Bos taurus
Source: Gene Ontology annotations
Aspect: biological process
Evidence codes: IEA electronic annotation

Genes annotated directly (1):
- APPL2 (adaptor protein, phosphotyrosine interacting with PH domain and leucine zipper 2): involved in, IEA

GO term: positive regulation of Fc-gamma receptor signaling pathway involved in phagocytosis
Any process that activates or increases the frequency, rate or extent of Fc-gamma receptor signaling pathway involved in phagocytosis.
Identifier: GO:1905451
Synonyms: positive regulation of Fc gamma receptor-dependent phagocytosis; positive regulation of Fc-gamma receptor signalling pathway involved in phagocytosis; positive regulation of Fcgamma receptor-mediated phagocytosis; positive regulation of IgG-mediated phagocytosis; up regulation of Fc gamma receptor-dependent phagocytosis; up regulation of Fc-gamma receptor signaling pathway involved in phagocytosis
Parent terms: is a positive regulation of phagocytosis; is a positive regulation of Fc receptor mediated stimulatory signaling pathway
Regulates: positively regulates Fc-gamma receptor signaling pathway involved in phagocytosis
